GOBP_HOST_MEDIATED_SUPPRESSION_OF_VIRAL_PROCES
Mus musculus, MSigDB 2026.2.Mm, GO biological process

host-mediated suppression of viral proces

Exact source: GO:0044793

Members (15):
Apcs, Brd4, Ccl3, Ccl5, Hdac1, Hmga2, Inpp5k, Jun, Ltf, Pou2f3, Ptx3, Rest, Tardbp, Tfap4, Zfp639
